Phenotype: Ventricular bigeminy
Species: Homo sapiens
Database: Human Phenotype Ontology gene annotations
Description: An electrocardiographic finding of a normal QRS followed by a premature ventricular contraction; a rhythmic pairing of normal and atypical beats originating in the ventricles in a 1-1 ratio such that an ectopic ventricular beat follows each regular heartbeat.
Identifier: HP:0034306
Parent terms: is a Premature ventricular contraction

Genes with this phenotype in their diseases (4):
- CALM2 (calmodulin 2): long QT syndrome 15 (OMIM:616249, 1/5)
- HCN4 (hyperpolarization activated cyclic nucleotide gated potassium channel 4): sick sinus syndrome 2, autosomal dominant (OMIM:163800, 1/1)
- POLG2 (DNA polymerase gamma 2, accessory subunit): progressive external ophthalmoplegia with mitochondrial DNA deletions, autosomal dominant 4 (OMIM:610131, 1/1)
- PPP1R13L (protein phosphatase 1 regulatory subunit 13 like): arrhythmogenic cardiomyopathy with variable ectodermal abnormalities (OMIM:620519, 3/14)
